Organism: Homo sapiens
Source: Harmonizome dataset DisGeNET Gene-Phenotype Associations
Set type: phenotype
Association: gene-phenotype associations curated from genetic association studies
Measurement: genetic association by data aggregation from genome-wide association and other genetic association studies

Genes (12):
CCND1, ARHGAP32, MECP2, NANS, CDKN2A, TSPAN31, SELPLG, BDNF, EXT1, PLB1, PDLIM7, PLN

Set: Maladjustment
Link: https://www.disgenet.org/browser/0/1/0/C0281902
